# hsa-miR-449a

Organism: Homo sapiens
Source: Harmonizome dataset TargetScan Predicted Conserved microRNA Targets
Set type: microRNA
Association: target gene-microRNA associations predicted using conserved miRNA seed sequences
Measurement: association by computational motif search

Genes (652):
TMEM255A, BRINP1, LRRC40, TGIF2, MSL2, TASOR, FUT8, TRIM67, LEF1, MYCN, ZNF644, ALG13, RGS17, GOLPH3L, SHKBP1, EML5, FGD6, ZDHHC17, TTC19, ZNF281, RRAS, CCNE2, PPFIA1, PKP4, NAV3,
STRN3, TAF5, OSGIN2, DDX17, BMP3, SATB2, OLIG3, AREG, GNAO1, SLC25A27, PLAG1, HSPA1B, JCAD, PLEKHH2, ALDOA, SAMD12, CR2, GABRA3, E2F5, GMNC, LMBR1L, AXL, FBXO30, E2F3, UBP1,
DNAJB1, CERS6, ZNF304, DNAJC24, SIDT1, ASIC2, INA, PNOC, TBCK, FLOT2, FCSK, ABRAXAS2, ANHX, SGPP1, PPP2R3A, ZDHHC16, NRIP3, PREB, PPP1R11, MEX3C, MTUS1, VPS37B, ARHGAP36, ZNF641, ACTL10,
FAM76A, IL6R, PGM1, SERPINF2, PDE7B, GRM7, HCN3, NDUFC2, TNRC18, CASP2, TPD52, COL12A1, DGKZ, GCH1, PALM2AKAP2, SMIM15, CORO1C, ORMDL3, KCNK3, ESYT3, PHF24, XPO5, LDHA, CACNA1E, JAKMIP1,
DHRS13, ZMYM4, VAMP2, RTN4RL1, DORIP1, CUEDC1, DGKI, ARHGAP44, ADO, SYT1, MAP2K1, SLCO3A1, MGAT4A, DPP3, NOTCH1, PPARGC1B, DIPK2A, CLOCK, CA7, SLC5A3, PACS1, MTCL2, LGR4, CACNB3, VAT1,
SYN2, ARPP19, DRC7, KIAA1217, RPS6KL1, DLL1, GMFB, MARCHF5, AGO4, SNTB2, MTA2, SAR1A, RAP1GDS1, CSF1R, DPYSL4, GAS1, IGSF1, TSN, TRIM41, GALNT7, SLC2A4RG, RCAN1, ADAMTSL4, MGAT5B, BRPF3,
CHMP7, NCDN, IRF1, FGF23, DMWD, PPP1R16B, FAT4, CBFA2T3, NUMBL, ACSL4, NETO1, CAPN6, MBP, ATMIN, NR4A2, WASF1, FKBP1B, KDM4C, LRRTM2, HSBP1, FOSB, PURB, POGZ, STX17, ASB1,
ATG4B, SNX15, GPR158, PEA15, MPP2, PLA2G15, MET, SEMA4C, MLLT3, DAAM1, SLC30A3, PDGFRA, SOX4, RALGDS, KIAA1210, ERGIC1, ACBD3, FOSL1, TRANK1, ACSL1, VTI1A, ABCD1, ZCCHC17, HTR2C, ABTB3,
NAV1, CNTNAP2, LMTK3, EPN2, CADM4, TMEM250, C2CD4A, FOXP1, NRN1, KDM7A, SLC38A12, GK5, PIP5K1A, ITSN1, TMEM164, STK38L, LIMD2, STX1A, AKAP6, MIDEAS, ELMOD1, TMEM200B, ADD2, NRXN2, SRPRA,
TOM1, TBL1XR1, TMCC3, PRKCE, NTN4, LRRC7, ZIC5, SLC4A7, AHCYL2, FOXJ2, AMER1, POU2F1, AAGAB, SLC2A13, UHRF2, FOXG1, MCIDAS, CAMTA1, SDK2, MYH9, RALGPS2, LMAN2L, GPR22, ANK2, CTNND2,
ZYG11B, TMEM109, CFAP418, ZBTB46, MRPL52, KCNQ3, MMAB, ARID4B, CPLX2, LYPLAL1, SGTA, SEMA4B, FAM167A, CNTN2, VTCN1, FBXO10, RASGRP4, CRHR1, FNDC3B, ZC3H4, ZNF282, ARHGAP1, PTPRM, AFF2, GPR85,
CHST12, SVOP, DCX, MIGA2, FAM117B, LGI1, SLC7A2, TRIM9, CALN1, ZFHX4, GRID1, MPPED2, GREM2, EVI5L, FRMD4A, PCLO, CHD1, SVIP, IRF2BP2, MTMR9, LMAN1, NSD1, PLCG1, FOXQ1, AK3,
PARP8, JAG1, SMAD4, SHANK3, GDAP1L1, MARCHF8, FAT3, NCOA1, KLHDC3, PCNX1, BCL11B, ANK3, SPEG, RELN, ADAM22, HOOK3, SATB1, CALCR, MBD6, RORA, MAPK13, PID1, TSHZ2, JMJD1C, SCML2,
BCL2, SLC44A2, PIP4P2, ARHGAP26, GPR12, BMP8B, CACNG2, USF1, TAF4B, ATXN7, ZDHHC23, HECW2, ADIPOR2, VPS37A, SIRT6, FAT2, CNTNAP1, TBC1D30, RBFOX2, ANP32A, PTPRD, YY1, PEG10, IGFBP3, PPP1R10,
PGAP4, PLOD1, AFF4, CCDC88A, MARCKSL1, RAE1, RET, SURF4, NMT2, RPS6KA4, SGSM2, GLRA3, SIX3, NOS1AP, DCP1A, FOXN3, TMEM184B, COPS7B, STAC2, DIXDC1, HNF4G, PRKD1, CTTNBP2NL, RIC8B, AGTRAP,
YTHDC1, PDGFRB, PHF19, RSPO4, SEMA4F, MTF1, CCNJL, CRTC1, SYT9, PIGZ, NAPEPLD, ESRRA, ARHGEF3, FOXP2, AK4, AP1S2, RTF1, MAP1A, TNRC6B, VWA5B2, CPD, ALCAM, USP24, KCNH7, INHBB,
SRC, BNC2, FOXN2, SLC6A1, CYTH4, GABBR2, TM9SF3, TMEM167B, PGAP2, TFCP2L1, ROCK1, WTAP, TMEM97, OXSR1, UNG, SIDT2, GLCE, SPCS2, LRCH1, SNX4, ORAI3, CELF3, CDIP1, FUT9, TMEM52B,
TCF12, NCEH1, EHD4, DOCK3, ANKS1A, UBE2G1, AMPD2, PGF, APH1A, ARID4A, SYNJ1, DCAF7, ITGB8, SLC27A4, SCN2B, ANKRD52, NOTCH2, XYLT1, CELF6, CDC25A, MAP4K4, DNAJC16, DNAJB2, PARD6B, COPZ1,
ZNF275, EFNB1, SCN1A, CREB3L1, TP73, RAP1GAP, KIAA0753, AGAP2, JADE2, LMNB2, SZRD1, RHOV, MLLT1, NFE2L1, EEA1, GAB1, PAG1, NAP1L5, PKIA, LHPP, TNP1, SLC6A17, SEPTIN3, PDCD4, TOX,
FNDC8, RGMB, GSG1, TBC1D25, SNX30, F2RL2, WSCD2, DCAF11, MYRIP, TBC1D13, PGRMC2, BAZ2A, LZTS3, ACTR1A, LINC02694, TSPAN18, MDM4, MYADM, USP31, CAMSAP1, HNRNPUL2, ASPHD2, PPP1R9B, CPEB2, CACNB1,
ATP1A2, KITLG, INKA2, CDK6, TRARG1, SP2, AFF3, CDKN1C, MCFD2, RNF34, SPRN, SIPA1, TFDP2, SDHC, RARB, PODXL, TMEM201, FNDC5, UBR1, HK1, DAB2IP, SERPINE1, TP53INP2, SLC7A6, NAV2,
CTNND1, HYCC2, RNF41, MAPT, CSMD1, NR2C2, LRRC55, ELL2, GNAI2, ZNF287, ADCY5, SLC31A2, CAPN5, FBXO41, SHE, TMEM33, TANC2, RNF169, WNT1, PPM1A, ACVR2B, CTDSPL, SKI, HS2ST1, ERLIN1,
B4GALT2, ZFTA, NKTR, ATG9A, NCOR2, CCND1, VCL, STN1, SLC12A2, PKNOX1, PDE4B, GPX8, VPS37D, ADAMTS10, KMT2D, MAZ, SFMBT2, CNOT6, NAA50, PSD3, KLC2, GRHL2, SRCIN1, SLC16A2, RALGPS1,
RAB36, CNOT6L, MON2, NECTIN1, CREBRF, RNF213, ITGA10, ZER1, DSEL, OTUD3, FAM107A, SYVN1, ARK2C, RAB11FIP4, C3orf62, ABR, POFUT1, TOB2, ST8SIA3, ATXN7L3, WDR37, PCYOX1, ZSCAN29, PDXK, TSPAN14,
RNF44, ADAT2, PAPPA, KCNN3, SPRED1, TMOD2, DOK6, NEDD4L, GIGYF1, CACNA2D2, ERP44, CTDSP2, NDST1, ASPNAT, SOCS4, RANBP10, UBN2, TNKS, RELT, ONECUT2, C3orf70, MINAR1, BCL9L, RAPH1, CREB5,
TENT5A, RIMS4, SHISA7, FAIM2, NEUROD2, JPH3, CUX1, ADGRL1, GRSF1, UCK2, GFRA1, ATF7, SPRY3, ABLIM1, NPTX1, PDK3, C1orf21, RIMS3, ERC1, MLEC, ZC3H7B, CSNK1G1, SBK1, GATAD2B, ATXN7L3B,
NOS1, NEURL1B

Link: http://www.targetscan.org/cgi-bin/targetscan/vert_70/targetscan.cgi?mirg=hsa-miR-449a
